Gene list: IV, right, paravermis
Species: Homo sapiens
Database: Harmonizome dataset Allen Brain Atlas Adult Human Brain Tissue Gene Expression Profiles
Set type: tissue
Association: gene-tissue associations by differential expression of gene across tissues
Measurement: gene expression by microarray

High expression (1642):
TEKTIP1, APOBR, KRABD3, AQP7, ELOVL3, ZNF45, SSH1, LCN8, CD200R1, DISP2, BMS1P20, CYP2F1, KRT39, MLXIP, RHBG, FRMD8, LBX1, OVOL3, FAM220A, SMPDL3B, COL4A2, FCMR, H1-6, RNF212, FLJ33534,
C3orf18, VN1R1, NFX1, IQSEC3, FRY, XKR8, EPHB1, CTRC, MACO1, MAPKBP1, LIMA1, TMEM229B, SYCN, POLD1, DKFZp434L192, BTNL2, LOC730183, GNG13, SIRAL2, ZNF296, LPCAT4, PCDHB18P, SYNDIG1, LOC199882, CA8,
NDST2, LOC100128361, ZNF444, SNHG29, AMIGO1, KCTD5, ARHGEF33, GTF3C2, ZNF491, FASTK, BIVM, CTNNBIP1, HID1, LHX1, SKOR1, OR13A1, KIAA0087, NRDE2, DGCR8, SYCP3, SETD1B, USP21, RBMY1A1, SPRR1A, PRG3,
EXOSC10, HROB, IGLL1, GLE1, PRDM10, ATF6B, ROR1, SLC36A1, FAM131B, NUCLEOLIN, TENM1, FAT2, ZNF879, DLST, FAABTP, B4GALNT2, ZNF696, EXOSC6, GRM6, EDC4, PDCD11, ESPNL, ZNF773, EYA3, TMEM63C,
LOC100288367, SRRM3, CLK2P1, SCNN1B, LRRC37A4P, SPPL2B, LOC100134173, FBXL8, TTTY6B, JRK, BOC, PLCH2, ABLIM3, RASGEF1C, SLC13A2, MAP3K3, MMP9, ZNF284, INSM1, URGCP, TAS2R14, CPSF1, COL6A1, NRROS, SCT,
LOC100130093, RMC1, PYM1, NPIPB8, MST1R, SAC3D1, DPF3, EPG5, TTTY14, NPIPB5, ZNF549, NT5C1A, ANKRD13B, PPIEL, MDGA1, CDH24, KTI12, KDM5C, TAS2R46, TMEM51, PLEKHG6, KRT33B, MZF1, OPRD1, SETD5,
MCM2, LOC100128239, UPK3B, INTS8, C11orf86, VARS2, C1QTNF2, LRRC26, TEPSIN, MOCOS, PRR11, CEP76, VIL1, ORC6, MORN1, TNRC6C, CBFA2T3, PRAC1, PAX5, LINC00615, CCDC120, IQCN, DGAT1, SSPOP, GYS1,
PRR14, SYNGR1, SMYD4, LCE2C, LRWD1, TLR9, GRID2, TELO2, SH2D6, RTEL1, TSEN54, IGDCC3, BGLAP, CDON, SECTM1, MIS18A, TBC1D31, SLC2A14, TNIP3, KIRREL3-AS3, MOV10L1, UBE2I, ANO8, NPR2, TMEM266,
TAS2R41, MED25, MYO1C, ATP2A3, STARD5, LOC391322, ZNF581, MAN2C1, LAMA5, WFDC5, CCNF, KDM4B, ITFG2, POLR3K, ZNF702P, SRPK3, FBXO27, BANP, ZNF841, GOLGA8A, CACNA1A, LOC100129138, RPL13P5, ZDHHC18, SRCAP,
PGC, KLK8, CASP16P, CXCR2P1, CCDC57, FAM30A, PYGB, ASPSCR1, NACA, PAPOLB, BARHL1, TRABD, MSRA, MFN1, ABHD17AP3, NPFF, COLEC11, RPL13A, PCP2, EPB41, SNRNP70, LINGO4, SEMA6C, ZBTB5, RFX7,
MYO19, TFAP2A, SUPT20HL1, GGT7, SOX12, UGT2B15, TMED9, COL27A1, HIVEP3, CMTM7, RPL8, APPBP2, NYAP1, RARS2, GRM4, ELOB, NPIPA3, INHA, AMH, NINL, LINC02145, LOC100287525, STK11, SUV39H2, C1orf35,
TOP3A, ELL, STAM, BBC3, NRK, DUBR, ADAT2, SMG1P7, SRSF11, SLC38A10, NAIF1, KLC2, PPP1R17, ALKBH7, STK17B, PRR12, NPIPB4, KDM5D, ZNF543, RALGPS1, BRF1, MOGS, PRRT4, SLC26A2, TOR2A,
CEL, DPEP1, CYAT1, IGFALS, XKR7, RGS11, SPIB, ELK3, ST20-AS1, GGT6, C19orf48P, TRRAP, NUP85, TSC1, GDPD3, HELLS, MAGIX, GJB5, SLC22A14, TSPO2, TNFSF9, MRPS34, SH3BP1, CROCC, TRIM46,
TMEM145, KRI1, ADAMTS13, ACAP3, ZNF587, PTGR3, ITPRIPL1, SLC52A2, PANX2, KCTD14, IRF2BP1, PMS2P5, RRS1, SUZ12, OR4P4, AKT2, FGFRL1, ALS2CL, NFKBIL1, PKD1, ZKSCAN4, LOC100129917, CIZ1, GFRA4, PHOSPHO2,
CENPT, GRIN2C, SNHG1, RPS15, METTL24, OSGEP, ZSWIM3, INO80E, TRIM3, SEBOX, KLC4, SHMT1, BCAR1, TPRN, SP9, ICMT-DT, EHMT1, BEND7, TAF15, LINC02210, HSPB2, LINC00324, U2AF2, FOXD3, HEXD,
CDAN1, NLRX1, RPP21, TP53, SPTBN2, TMEM61, CCNP, AP1S3, TAB1, USH1G, LOC100129478, HNRNPU, MTA1, OR5A2, SLC26A1, CALML6, AXIN1, PMS2P4, MC1R, MTCL2, VPS37D, KRT31, PEX1, IFRD2, ZNF704,
SARM1, N4BP1, SOX15, RABL6, CYB5A, ASGR1, PRR35, TMIGD2, RPRD1B, RSPO1, UBR4, RBAK, PTK7, RAI2, FGL2, ATXN7L1, PIP5K1C, RUNX1T1, SEPTIN12, MMP21, PRSS50, TRARG1, SNX11, KCTD11, CHD8,
PLEKHH3, BACH2, LOC440570, STK11IP, UNC45A, BAHCC1, HCFC1, C16orf86, GAL3ST3, APC2, TRIM26, SHARPIN, IGSF9B, QSOX2, MAB21L4, REEP2, SPTBN4, OBSCN, MROH1, MOSPD3, PATL1, LINC01556, MAU2, POFUT1, ACTL9,
EEF1A2, TMPRSS15, SLC22A31, LTB, AGFG2, USF3, TNRC18, TSHZ1, DPP9, CYP1A2, NRIP2, DCAF8L1, EHD1, ATP6V0A2, ZNF41, USP9Y, ZNF385D, PHRF1, RNF43, KCNJ15, MBD6, GRAMD1B, KASH5, ZNF620, FANCG,
ARHGEF25, SPTB, P3H3, LCE1F, H3C15, UNC5B, STAG3L2, CLCN2, RBL1, ATN1, PLCXD1, HYLS1, BICD1, ARID1A, SDHAP1, NPDC1, DECR2, PCK2, HSF4, SPATA7, DRD4, NSUN5P2, CHAD, RRM2, RPL29,
WDFY3, CAMP, ATP1A4, PRECSIT, H2AC16, EPHB3, SCX, G6PD, CNPY1, CKMT1B, PAXIP1, ZIM2, POPDC2, TRAPPC9, ALG6, SMTN, NR2C2AP, CASP6, COL11A2, TNK1, ZNF154, PCDHGC4, PRSS22, PUS7, SIDT1,
CKMT1A, E4F1, MORC2-AS1, FHOD1, FLCN, TNFRSF6B, UBASH3B, STRC, TP53AIP1, CXXC5, WASH3P, HR, PTPRCAP, SNAPC4, CDKN2A, TRIM74, LOC100133315, SETD6, TCF23, DGCR5, KDM8, LOC202181, HACD1, ETV2, TNFRSF25,
ANP32A-IT1, TAF1C, CBLN3, AFF3, HLA-DPB2, BRSK2, VRTN, KLF13, GOSR1, RASSF7, LOC440311, GFOD2, ZNF821, MAPK7, MAGEA5P, ZNF333, RAVER2, KHNYN, LURAP1, SPSB2, IGLON5, NPEPL1, CNTN6, LOC100129831, ZNF789,
BRICD5, PNPLA2, UPK3A, POLR1H, CDYL, ZFHX2, STH, FCSK, ZNF256, BRCC3, SCNN1D, SLC39A1, ZCCHC14, LY6G5B, SEPTIN9, CCDC154, SLC44A3, PDE9A, CTRL, LOC346329, GPSM1, BIRC5, SLC26A10P, FLJ20712, TAPBP,
LIN37, LINC01530, PLVAP, FUT1, FASN, RNF170, LOC440173, SIRT6, XAB2, ARHGAP4, LRTM3, CRTC1, NFKB1, CDK16, WDR18, HSD3B7, CDH22, CUTALP, NCOR1, DCP1A, ZNF446, KCTD2, BAHD1, LOC100130987, CADM3,
RNF31, CABIN1, CLEC11A, ATAD3A, ZNF136, PAGE1, GCGR, TONSL, DDX11L5, ADRM1, MYD88, EN2, SMN2, TMPRSS12, MIGA2, NR1D1, QRSL1, RPUSD3, GATAD2B, PGBD3, INTS15, FAM3D, CARD17P, ATG2A, CCDC110,
CABLES2, HDAC8, ST6GALNAC4, ZNF687, REPIN1, ZNF876P, H3C1, NKAIN1, TARBP2, PGLYRP2, TGM1, KCNK9, LOC100132261, CDK5RAP3, STAG3L1, SCAP, C4BPB, RBMX, UBN1, ZNF655, KCNK12, P3H1, KCNT1, CHTF18, TAS2R43,
ZNF526, SLX4, PRKRIP1, H2AC4, METTL22, GIGYF1, TTTY15, SCP2D1-AS1, ACAD9, SSU72L6, DNASE1L2, USP20, CDH23, ADAT3, DPM3, CRYBG2, ZNF212, ZNF318, COMMD5, PRLH, TAS2R19, LAT, DND1P2, ZNF468, ZNF532,
DCXR, LRIT1, CLVS2, PHKA2, CAMK2N2, UNCX, GPR107, PPOX, BRIX1, IGFBP4, DTX3, LOC100287825, EEF1DP3, EMC9, CYB561D1, LZTR1, DPH7, C12orf56, PIAS4, RNF144A, EPS8L2, ZNF460, CLMP, IQSEC3P3, TREX2,
FAM182A, SEC31B, MYH14, SBF2, PKD1P1, ZCCHC3, NRTN, ADAMTS18, OBSL1, NKIRAS2, ZBTB22, CACNG2, ZNF552, THRSP, TRPV1, EEF2, TRABD2B, ELAVL3, COL4A1, KLRA1P, GNA11, CSKMT, ITGA2B, NPIPA5, IKBKB,
MAPK9, ST7L, VWC2, NDUFB11, EMD, BCL9L, TUB, DND1P1, CALCOCO1, BDKRB2, FAM76B, GTPBP2, ZNF767P, OR13J1, UTP23, MED4, KLHL18, GLYCTK, HNRNPA1P35, MTMR14, FAAP20, INCENP, PAX2, MARCHF9, SIGLEC7,
CD14, ATRIP, TBC1D3P5, PHETA1, SLC37A4, MAGEC2, SRRM4, ZNF772, CDK11A, MGRN1, NANP, AGO1, ARID3A, KIF18B, DNAJB12, DAND5, FBF1, MAST1, CHN2, WFDC1, BICD2, KPTN, PIGA, OR4F21, GLIS1,
OR2A12, INAFM1, CST6, WNK2, QRICH2, SURF2, RBFOX3, ZNF324, MTBP, AHDC1, HOMER3, FAM222B, ODF2, SLC41A1, TRIM13, PCSK9, MGC27345, ATP1A1, PSPN, MYCBPAP, GPR15, C2orf81, FUT4, GADD45G, ADAMTS2,
PCNX3, LGALS13, ZG16B, CHRD, IBA57, BDH1, LOC646870, RBM10, OSGIN1, MIR4453HG, CCL27, C1orf220, ING4, JMJD7-PLA2G4B, CUL7, ZNF213, RAB43, COL19A1, ZNF578, CCNA2, GPR158, CLDN3, SELENOO, CCDC116, INTS10,
LOC100133091, ZNF335, LRRC74BNL, INTS4P1, TMEM89, CCDC28B, PCOLCE, SPTBN5, TAS2R30, SMG7, PRDM7, VTN, LNX2, FBXW10B, CLDN9, SLAMF9, ABL2, SFRP1, SPIRE1, SKI, IQCF2, TMEM240, ZNF584, SLC2A8, LAS1L,
FPGS, LINC00619, LOC439933, RFWD3, ZNF586, CAMSAP3, ZNF544, ZNF768, TMEM115, MED22, CEP250, FAAH2, HSD11B2, MTHFS, PLEKHG5, CDH15, LOC392264, UTY, ZIC4, NR2C2, C8orf58, PPP1R37, CYGB, SLC1A6, NFIC,
ABLIM1, UNK, CKAP2, ZNF574, ZNF500, OGA, FDXR, IFNLR1, BIRC6, PRAG1, FAM167B, TET1, TRAK1, ZNF30, WWC3, SPRY3, ZNF784, PRRT3, WDR90, CHRNE, IK, C9orf50, SF3A2, PPAN-P2RY11, SPDYE3,
PHOX2A, DLK2, REC8, CITED2, ZNF556, YJU2, CLUH, PRR15L, KRTAP10-1, FAM131C, SHF, AFAP1, RPS4Y2, MTMR3, PGM2, CA4, B3GNT3, TRAFD1, FAM201B, STX5, WASHC2A, ITPR1, WDR53, CTAG1B, POLQ,
GTF2H4, ZNF776, SDR39U1, LOC100288315, HEATR4, MATCAP1, PROSER3, ZC3H8, UPF3A, C10orf95, FGD1, RPS6KA4, MAMDC4, PPP2R5B, STEAP3, AVIL, LRRC37B, TNFRSF18, DOK7, SORBS3, CA9, AJUBA, ATPAF2, RRN3P3, FOXO3,
RAB37, XYLB, PVRIG, FOSL1, TCF7L1, PRSS3P2, CCNJL, LIM2, TGFB1I1, LOC645752, ZNF557, FYB2, CD300LD-AS1, F2R, CHST12, TEX13B, EDC3, FAAP100, CLPP, HCG27, RPS4Y1, KCNV2, CPSF4, CALB1, MAP3K12,
PARD6A, C1orf74, FOXA3, POU2F2, FKBP6, LOC155060, UCK1, PAX6, SUPV3L1, H1-3, CDR2L, SP3, PRKCZ, MYO18A, RASIP1, MOSMO, MICALL2, ZNF177, TAF1L, OIP5-AS1, FRG2C, SHANK3, IDUA, FAU, SFMBT1,
CEP131, YPEL4, MICU1, SOCS1, NSUN5, ZBTB6, SZT2, ZFTA, COL5A1, NRG2, FLJ42627, WDR97, MAVS, SMARCC2, SYTL1, RPS11, WASH2P, BLTP3A, ZNF506, DIP2A, ABCB9, HGFAC, RPS18, CDC7, FLJ38668,
ZFAND4, ENO3, HNRNPUL1, SPANXN5, SULT1A1, CALML4, KDF1, RBM33, NPIPB15, INTS11, MNS1, MUTYH, ANKLE2, FADS6, APOO, RPL7A, RMDN3, MATCAP2, SYT12, ZBTB7C, LIPT1, TUBGCP6, PTPN2, CSAD, TUBA3C,
RSAD1, MAF, LOC729732, REV3L, CC2D1A, ADCK5, ACY1, SMC1A, PRODH2, CATSPER2P1, SLC9A8, TUBB4A, DHDDS, PPP6R2, ZNF76, RNPEPL1, ZNF442, THAP3, GPR173, NME6, GCN1, TAFAZZIN, MTG2, NDUFA10, CSDC2,
LOC401010, RYR1, LRRC37A3, ZDHHC11, TOB2P1, EIF3G, CTCF, ANKRD13D, SLC17A9, ZNF133, OVCA2, PCBP2, PRPF3, NFATC2IP, ALG2, RPH3AL, LOC728175, GALNT13, MED18, ZNF416, HECTD4, ACCS, RPL10L, ZNF230, THAP7,
LPCAT3, PHC1, GFRA3, POLH, RFC3, FAM182B, BTBD17, BRD7, DNAJC17, LOC442572, MAP3K9, GNE, CASQ2, FIZ1, CARS2, TIGD5, CHFR, GOLGA2P5, CSNK2B, CAMKK2, MCM3AP-AS1, HDAC10, ACSF3, NGLY1, ANGPTL2,
GPR83, DCPS, PURB, CICP26, CARD19, ANK1, PABPN1L, ZSCAN22, CXXC1, GUSB, LOC727916, RNASEH2A, KCNC1, MREG, MARCHF8, DTX2P1-UPK3BP1-PMS2P11, VPS45, PLCG1, EWSR1, LOX, ZFYVE28, NKX6-3, PLEKHM1, TRIM11, MFAP3,
ZNF576, XKR6, CCDC97, BSPRY, PCDHGA2, CNNM4, GABRD, RMP64, BCORL1, SYCP1, NAA60, BARHL2, KLHL33, SOCS7, MTSS1, ZNF662, MEG3, DELE1, UBALD1, ZNF77, DCD, ZFY, ADAM11, AP1G2, LCE2D,
FOXE3, ZNF792, NKX2-1, MTG1, RPRD2, GARNL3, EHMT2, ALOX5, IPO9, CRTC2, H2AC25, ORAI3, COQ9, LOC392145, TSPAN18, CES2, GPATCH8, NCLN, STX10, MTA2, PRICKLE3, DROSHA, TYK2, LINC01341, PKMYT1,
KLF1, CELA1, RBM38, RETREG3, PEX6, LOC401913, RPS9, SGCA, RHOF, KRTAP5-3, CMTM2, SSC5D, H1-2, IL22RA2, CARMIL3, ZNF414, H2AC13, SLC25A27, GEMIN7, GALNT18, EIF2A, CFP, NDST3, NFYC, HOGA1,
C20orf204, ERAL1, CLASRP, CRHR1, CHST5, ESPN, GCOM1, PIGZ, NUP155, NOA1, USP49, SCRIB, PGM5-AS1, SIRT7, CENATAC, LOXL2, ANKRD39, DCUN1D3, NRXN2, ATL2, ZNF630, DTX1, FGF17, STAG3L4, CYP2A13,
WRNIP1, MTNR1A, JAML, MMP14, SEPTIN14, ZP3, RPL13AP5, ZSCAN9, TRPM3, S100A2, ATAD3B, PPFIA4, RSBN1, RAX, SLC25A2, YY2, PRR16, ZNF347, ABHD18, LOC730153, RPL13AP6, RGN, DEGS2, BDKRB1, AFG3L1P,
PTCH2, POGZ, CD209, TBC1D3, ZNF550, KCND3, DNMT1, ZNF48, NPSA, PCDHB15, NOP53, AP2A2, STRA13, ABCC8, ZNF219, ARID3B, RNF152, NSFP1, ALDH3B2, JADE1, PLCB3, CCER2, TFB2M, LOC646938, WFDC10A,
ADARB1, OCLM, KMT2B, ACAP1, KAAG1, OR2T27, SUGT1P4-STRA6LP-CCDC180, VPS35L, NEURL2, CPLANE1, H2BC5, SLC9A5, NDUFB2-AS1, RNPEP, SLC12A9, LRIT2, TDRKH, COL21A1, H1-0, LRRC45, CDC34, SH3GL2, BNIPL, ZXDC, SFTPB,
MYL7, MC3R, AKAIN1, RIN1, RALGAPA2, ARHGAP29, TPM4, LOC100287590, NOP14, RANBP10, SPEN-AS1, H3C6, GAK, NFIX, GRK4, RPL27, ABCB8, SRGAP2, CCHCR1, STXBP5L, SPDYE2B, PILRB, IL16, EPPK1, PDXDC2P,
INTS4, PECR, SCGB2B2, DBP, TOE1, SETD1A, ZNF787, TBC1D10B, ZNF793, ALDOC, XAGE3, PAX7, XPO5, SLC25A6, ASXL1, HKDC1, EML3, EIF3LP3, DCAF8, NTN5, TMEM62, NANOG, DBR1, HES7, H3C11,
DAB2IP, FBXL3, IGF2BP1, PCDHGA12, CDK2, ZFPM2, PGAM2, PCDHGC3, VWA5B2, SEL1L3, INTS4P2, ZNF16, OPLAH, CUX1, ARMC7, HAUS5, ZNF337, LYPLA1, GPRC5C, LMF2, MXD4, IPO5P1, IRF1, FBXL12, DNAJC7,
LOC401127, SYNE4, SIN3A, COX19, AQP3, MAP6D1, TAS2R31, KLHL26, DPPA5, ATP7B, KIR3DL3, ZNF408, NEIL1, CHMP3, PPARGC1B, C16orf89, CXCR5, PMS1, DDX31, ZNF7, HAUS8, ATF1, C2CD4D, NRXN3, CCNL2,
POM121L1P, SUPT6H, ZNF350, BMP1, RCOR2, ZFTRAF1, MGARP, EPHA1, TRIM28, MGA, KRTAP1-4, HS3ST3B1, LOC729458, CCDC134, ZNF777, TTC7B, ZNF692, TIAM1, CLUHP3, DGKG, NEUROD1, KRTCAP3, FGFR1, CALN1, LINC01001,
ABHD17A, PDK2, RPL10P1, ZNF653, WDR62, ACP7, LOC100133131, ZSCAN30, CIC, IL36R, PLD5, NHLRC4, LPL, CDH18, ECI1, MLLT6, SSNA1, PTPN23, MSL2, ANKK1, OMP, ZSCAN23, USP2, AMER3, MAP4K1,
TOR1B, RPL36, DUSP5, ARHGAP9, NYNRIN, ACD, SLC35F3, TRIM67, NEUROD2, CLSTN3, SPIN3, RHOT2, SHROOM3, CELSR3, APOL5, EDF1, TCF19, CACNA2D2, IGLL3P, BTAF1, RBFOX2, ZNF142, PDSS1, ZNF862, LAMC1,
TEX10, TMEM178A, LONRF3, RUFY1, PCIF1, KLHL36, RPUSD1, ZHX3, ILF2, MCF2L, GGT2P, AP4S1, DNAH11, LIG1, PLK1, SPNS2, SLC26A6, ZSCAN16, CCL16, RPL29P2, ACSM1, ASTE1, TTC31, RBP2, BRME1,
WDSUB1, OGFOD2, LOC283861, PMS2P9, DCP2, AKAP8L, ZNF559, KRT19, MGAT1, ANKS6, ZNF672, FSTL5, LMNB1, PDIA2, ERH, C11orf68, SULT1A4, NHERF1, RPS15A, OPN1SW, UNC80, HGS, LZTS3, PPP4C, PRSS1,
ZNF536, CCDC183, MUC5AC, TTTY10, GALNS, DEFB1, PATJ, SFI1, TBC1D16, MYO5C, METTL17, LRCH1, AOX1, SIAH1, SH2B2, MINDY2, LEFTY1, PINX1, GNL3L, P3H4, UBTF, SPATA6L, NR2F6, LYZL6, FLT3,
AARS2, ZNF534, DACT1, BTD, HSD17B1, PKNOX1, KNG1, NTHL1, TAS2R13, CCNE1, WFIKKN1, UCA1, ASMTL-AS1, DXO, ATP8B4, ZSWIM5, PRM1, NPRL3, LOC648771, AP4B1, RECQL4, VIPAS39, KRTAP12-3, ANKRD23, ITPKC,
BEST3, GP6, TIMP4, SNHG12, GRM1, CEP85L, COL22A1, BRD10, IRF2BPL, EDEM2, PDRG1, TAF4, SCRN2, FBL, AANAT, SLC35E4, MAP3K14
